microRNA set: SOX9
Species: Homo sapiens
Database: miEAA, TransmiR Transcription factors precursor

microRNAs (115):
hsa-mir-101-2, hsa-mir-103a-2, hsa-mir-12136, hsa-mir-1234, hsa-mir-1244-1, hsa-mir-1290, hsa-mir-1291, hsa-mir-1292, hsa-mir-1294, hsa-mir-1302-10, hsa-mir-1302-11, hsa-mir-1302-2, hsa-mir-1302-3, hsa-mir-1306, hsa-mir-140, hsa-mir-148b, hsa-mir-1825, hsa-mir-185, hsa-mir-1914, hsa-mir-210, hsa-mir-29a, hsa-mir-301a, hsa-mir-30b, hsa-mir-30c-1, hsa-mir-30d,
hsa-mir-30e, hsa-mir-3143, hsa-mir-3162, hsa-mir-3173, hsa-mir-3181, hsa-mir-3192, hsa-mir-3198-2, hsa-mir-339, hsa-mir-3611, hsa-mir-3618, hsa-mir-3651, hsa-mir-3652, hsa-mir-3909, hsa-mir-3913-1, hsa-mir-3940, hsa-mir-4312, hsa-mir-4479, hsa-mir-4482, hsa-mir-4485, hsa-mir-4517, hsa-mir-4519, hsa-mir-4525, hsa-mir-454, hsa-mir-4646, hsa-mir-4651,
hsa-mir-4690, hsa-mir-4695, hsa-mir-4723, hsa-mir-4727, hsa-mir-4745, hsa-mir-4748, hsa-mir-4749, hsa-mir-4750, hsa-mir-4755, hsa-mir-4800, hsa-mir-4999, hsa-mir-5009, hsa-mir-5088, hsa-mir-5094, hsa-mir-548d-1, hsa-mir-555, hsa-mir-5582, hsa-mir-574, hsa-mir-6125, hsa-mir-638, hsa-mir-640, hsa-mir-641, hsa-mir-647, hsa-mir-648, hsa-mir-6515,
hsa-mir-6719, hsa-mir-6721, hsa-mir-6748, hsa-mir-675, hsa-mir-6751, hsa-mir-6754, hsa-mir-6755, hsa-mir-6762, hsa-mir-6766, hsa-mir-6769a, hsa-mir-6785, hsa-mir-6786, hsa-mir-6791, hsa-mir-6793, hsa-mir-6798, hsa-mir-6799, hsa-mir-6801, hsa-mir-6802, hsa-mir-6803, hsa-mir-6804, hsa-mir-6806, hsa-mir-6812, hsa-mir-6816, hsa-mir-6819, hsa-mir-6833,
hsa-mir-6839, hsa-mir-6849, hsa-mir-6851, hsa-mir-6857, hsa-mir-6859-1, hsa-mir-6859-3, hsa-mir-6878, hsa-mir-6883, hsa-mir-6884, hsa-mir-7-1, hsa-mir-7106, hsa-mir-762, hsa-mir-769, hsa-mir-8075, hsa-mir-939
